heart looping (GO:0001947)
Rattus norvegicus, miEAA, GO Annotations indirect mature

microRNAs (7):
- rno-miR-1-3p
- rno-miR-433-3p
- rno-miR-34a-5p
- rno-miR-206-3p
- rno-miR-34a-3p
- rno-miR-208a-3p
- rno-miR-133a-5p
